Organism: Homo sapiens
Source: Enrichr library PFOCR Pathways 2023
Set type: genes read from a pathway figure of a published paper
Resource: https://pfocr.wikipathways.org/

Genes (51):
LAMC2, TRIM25, NLK, THBS1, ITGA2B, IL1B, XIAP, TNN, FRK, LCK, TRAF3, TRADD, ITGB7, EPOR, RBL2, AKT1, TNR, TRAF2, PTEN, TLR2, TRA, SYK, LTA, ITGA1, PCK1,
LBP, LYN, ATM, TES, BCL2L1, BCR, C2, PCK2, CD40, CARD11, ITGA6, BLNK, LAT, ITGB3, VCAM1, BFAR, LTB, VWF, TNF, IL7R, MYC, PGF, CSF3R, YWHAG, MDM2,
MAG

Gene set: PMC6927014 F6
Study: PMC6927014
